Organism: Mus musculus
Source: miEAA, miRWalk GO mature

microRNAs (3):
- mmu-let-7d-5p
- mmu-miR-124-3p
- mmu-miR-205-5p

microRNA set: GO0040012 regulation of locomotion
